Gene set: Hemangioblast:Germ
Species: Homo sapiens
Database: Enrichr library CellMarker Augmented 2021
Set type: marker genes of a cell type
Resource: http://biocc.hrbmu.edu.cn/CellMarker/

Genes (10):
CDH1, ACE, TEK, PROM1, PECAM1, CD34, KDR, EPHB4, CDH5, PODXL
